SHQ1 (Saccharomyces cerevisiae): relations recorded in curated interaction databases

SHQ1 interacts with CCR4 (BioGRID) [PMID 29158339]; FAS1 (IntAct) [PMID 16429126]; GAR1 (IntAct/BioGRID) [PMID 22117216]; GCN1 (IntAct) [PMID 16429126]; MRM1 (IntAct) [PMID 16429126]; MRPL1 (IntAct) [PMID 16429126]; MRPL10 (IntAct) [PMID 16429126]; MRPL13 (IntAct) [PMID 16429126]; MRPL15 (IntAct) [PMID 16429126]; MRPL16 (IntAct) [PMID 16429126]; MRPL17 (IntAct) [PMID 16429126]; MRPL20 (IntAct) [PMID 16429126]; MRPL22 (IntAct) [PMID 16429126]; MRPL23 (IntAct) [PMID 16429126]; MRPL24 (IntAct) [PMID 16429126]; MRPL27 (IntAct) [PMID 16429126]; MRPL28 (IntAct) [PMID 16429126]; MRPL3 (IntAct) [PMID 16429126]; MRPL35 (IntAct) [PMID 16429126]; MRPL36 (IntAct) [PMID 16429126]; MRPL39 (IntAct) [PMID 16429126]; MRPL4 (IntAct) [PMID 16429126]; MRPL44 (IntAct) [PMID 16429126]; MRPL51 (IntAct) [PMID 16429126]; MRPL9 (IntAct) [PMID 16429126].
SHQ1 interacts with NAF1 (IntAct/BioGRID) [PMID 11283351, 12228251, 14690591]; NHP2 (IntAct/BioGRID) [PMID 12228251, 22117216]; NOP10 (IntAct/BioGRID) [PMID 22117216]; PWP1 (IntAct) [PMID 16429126]; RRP12 (IntAct) [PMID 16429126]; SSA1 (IntAct) [PMID 19536198]; TPS2 (IntAct) [PMID 16429126]; TYW1 (IntAct) [PMID 16429126]; UTP20 (IntAct) [PMID 16429126]; XRN1 (IntAct) [PMID 16429126].